Organism: Saccharomyces cerevisiae S288C
Source: Gene Ontology annotations
Aspect: molecular function
Evidence codes: IEA electronic annotation

Genes annotated directly (1):
- HPA3: enables, IEA

GO term: D-tryptophan N-acetyltransferase activity
Catalysis of the reaction: D-tryptophan + acetyl-CoA = N-acetyl-D-tryptophan + CoA + H+.
Identifier: GO:0047835
Parent terms: is a D-amino-acid N-acetyltransferase activity
